Organism: Mus musculus
Source: Enrichr library MGI Mammalian Phenotype Level 4 2024
Set type: genes associated with a phenotype
Resource: http://www.informatics.jax.org/

Genes (37):
Lyst, Slc27a4, Col1a1, ZNF469, Il1rn, Krt4, Twist2, Rhbdf2, Gorab, Plec, Vcan, Fbn1, Raf1, Sharpin, P3h1, Jak1, Thbs1, Col1a2, Col7a1, Asl, Mia3, Pnn, Uros, Ptch2, Scd1,
Acp2, Ptges3, Shh, Hr, Lum, Runx2, Rabgef1, Ripk1, Ryr1, Itgb2, Col5a1, Emilin1

Gene list: Abnormal Dermal Layer Morphology MP:0001243
